Organism: Homo sapiens
Source: Enrichr library Virus-Host PPI P-HIPSTer 2020
Set type: human proteins that interact, or are predicted to interact, with a virus or viral protein
Resource: http://phipster.org/

Genes (52):
- VCAM1 (vascular cell adhesion molecule 1)
- TTN (titin)
- ICAM5 (intercellular adhesion molecule 5)
- ATP1B1 (ATPase Na+/K+ transporting subunit beta 1)
- YWHAE (tyrosine 3-monooxygenase/tryptophan 5-monooxygenase activation protein epsilon)
- B2M (beta-2-microglobulin)
- CD8A (CD8 subunit alpha)
- LILRB1 (leukocyte immunoglobulin like receptor B1)
- PFAS (phosphoribosylformylglycinamidine synthase)
- FN1 (fibronectin 1)
- GRB2 (growth factor receptor bound protein 2)
- NPM1 (nucleophosmin 1)
- SFN (stratifin)
- CTNNB1 (catenin beta 1)
- SRC (SRC proto-oncogene, non-receptor tyrosine kinase)
- YWHAQ (tyrosine 3-monooxygenase/tryptophan 5-monooxygenase activation protein theta)
- KIR3DS1 (killer cell immunoglobulin like receptor, three Ig domains and short cytoplasmic tail 1)
- BRCA1 (BRCA1 DNA repair associated)
- SRPK2 (SRSF protein kinase 2)
- ICAM2 (intercellular adhesion molecule 2)
- VARS1 (valyl-tRNA synthetase 1)
- ELAVL1 (ELAV like RNA binding protein 1)
- YWHAG (tyrosine 3-monooxygenase/tryptophan 5-monooxygenase activation protein gamma)
- DIAPH1 (diaphanous related formin 1)
- STAT3 (signal transducer and activator of transcription 3)
- ARHGEF4 (Rho guanine nucleotide exchange factor 4)
- YWHAB (tyrosine 3-monooxygenase/tryptophan 5-monooxygenase activation protein beta)
- BAG3 (BAG cochaperone 3)
- UBD (ubiquitin like modifier D)
- STAT1 (signal transducer and activator of transcription 1)
- ICAM1 (intercellular adhesion molecule 1)
- FASLG (Fas ligand)
- ICAM4 (intercellular adhesion molecule 4 (Landsteiner-Wiener blood group))
- ATM (ATM serine/threonine kinase)
- CD4 (CD4 molecule)
- CD55 (CD55 molecule (Cromer blood group))
- PLCG1 (phospholipase C gamma 1)
- EZR (ezrin)
- TUBB (tubulin beta class I)
- EP300 (EP300 lysine acetyltransferase)
- LILRB2 (leukocyte immunoglobulin like receptor B2)
- TERF2 (telomeric repeat binding factor 2)
- HSPA5 (heat shock protein family A (Hsp70) member 5)
- FMNL1 (formin like 1)
- CSNK2A1 (casein kinase 2 alpha 1)
- RAD23B (RAD23 nucleotide excision repair protein B)
- YWHAH (tyrosine 3-monooxygenase/tryptophan 5-monooxygenase activation protein eta)
- ITGA4 (integrin subunit alpha 4)
- YWHAZ (tyrosine 3-monooxygenase/tryptophan 5-monooxygenase activation protein zeta)
- FLNA (filamin A)
- UBC (ubiquitin C)
- TERF1 (telomeric repeat binding factor 1)

Set: Enterovirus C109 VP1
